Organism: Homo sapiens
Source: miEAA, GO Annotations indirect mature

microRNAs (169):
hsa-let-7c-5p, hsa-let-7e-5p, hsa-miR-1-3p, hsa-miR-106a-5p, hsa-miR-106b-3p, hsa-miR-106b-5p, hsa-miR-10a-5p, hsa-miR-10b-5p, hsa-miR-1184, hsa-miR-1207-3p, hsa-miR-1257, hsa-miR-125a-5p, hsa-miR-126-3p, hsa-miR-126-5p, hsa-miR-1260b, hsa-miR-1267, hsa-miR-127-5p, hsa-miR-1273h-3p, hsa-miR-129-1-3p, hsa-miR-1304-3p, hsa-miR-1306-5p, hsa-miR-132-3p, hsa-miR-135b-3p, hsa-miR-138-2-3p, hsa-miR-142-5p,
hsa-miR-15a-5p, hsa-miR-15b-5p, hsa-miR-16-5p, hsa-miR-17-5p, hsa-miR-186-5p, hsa-miR-190a-3p, hsa-miR-1910-3p, hsa-miR-1915-3p, hsa-miR-192-5p, hsa-miR-195-5p, hsa-miR-205-3p, hsa-miR-206, hsa-miR-20a-5p, hsa-miR-20b-5p, hsa-miR-2110, hsa-miR-215-5p, hsa-miR-216b-3p, hsa-miR-298, hsa-miR-302a-3p, hsa-miR-302b-3p, hsa-miR-302c-3p, hsa-miR-302d-3p, hsa-miR-302e, hsa-miR-3065-5p, hsa-miR-30a-3p,
hsa-miR-30c-1-3p, hsa-miR-30c-2-3p, hsa-miR-30d-3p, hsa-miR-30e-3p, hsa-miR-31-3p, hsa-miR-3140-3p, hsa-miR-3150a-3p, hsa-miR-3163, hsa-miR-3192-5p, hsa-miR-320a-3p, hsa-miR-320b, hsa-miR-320c, hsa-miR-320d, hsa-miR-329-3p, hsa-miR-33a-5p, hsa-miR-33b-5p, hsa-miR-34a-5p, hsa-miR-3609, hsa-miR-362-3p, hsa-miR-3622a-3p, hsa-miR-3622b-3p, hsa-miR-367-5p, hsa-miR-3678-3p, hsa-miR-3680-3p, hsa-miR-370-3p,
hsa-miR-3714, hsa-miR-372-3p, hsa-miR-373-3p, hsa-miR-3941, hsa-miR-410-3p, hsa-miR-423-3p, hsa-miR-424-5p, hsa-miR-4260, hsa-miR-4271, hsa-miR-4284, hsa-miR-4320, hsa-miR-4418, hsa-miR-4429, hsa-miR-4463, hsa-miR-4477a, hsa-miR-4487, hsa-miR-450a-2-3p, hsa-miR-4524a-5p, hsa-miR-4524b-5p, hsa-miR-4652-3p, hsa-miR-4725-3p, hsa-miR-4726-3p, hsa-miR-4733-5p, hsa-miR-4747-5p, hsa-miR-4778-5p,
hsa-miR-4790-3p, hsa-miR-4796-3p, hsa-miR-484, hsa-miR-497-5p, hsa-miR-501-3p, hsa-miR-502-3p, hsa-miR-503-5p, hsa-miR-509-3-5p, hsa-miR-509-5p, hsa-miR-510-5p, hsa-miR-512-5p, hsa-miR-5196-5p, hsa-miR-519d-3p, hsa-miR-520a-3p, hsa-miR-520b-3p, hsa-miR-520c-3p, hsa-miR-520d-3p, hsa-miR-520e-3p, hsa-miR-526b-3p, hsa-miR-548ah-5p, hsa-miR-548c-3p, hsa-miR-548l, hsa-miR-548n, hsa-miR-5572, hsa-miR-5590-3p,
hsa-miR-5680, hsa-miR-580-5p, hsa-miR-603, hsa-miR-605-3p, hsa-miR-6072, hsa-miR-6128, hsa-miR-613, hsa-miR-619-3p, hsa-miR-640, hsa-miR-646, hsa-miR-6511a-5p, hsa-miR-6516-5p, hsa-miR-664b-5p, hsa-miR-6731-5p, hsa-miR-6741-3p, hsa-miR-6763-5p, hsa-miR-6764-5p, hsa-miR-6765-3p, hsa-miR-6780b-5p, hsa-miR-6787-3p, hsa-miR-6788-5p, hsa-miR-6790-3p, hsa-miR-6810-5p, hsa-miR-6814-5p, hsa-miR-6818-5p,
hsa-miR-6821-3p, hsa-miR-6838-5p, hsa-miR-6840-3p, hsa-miR-6857-5p, hsa-miR-6878-5p, hsa-miR-6890-3p, hsa-miR-6891-3p, hsa-miR-6893-3p, hsa-miR-7-1-3p, hsa-miR-7-2-3p, hsa-miR-7156-3p, hsa-miR-7843-3p, hsa-miR-7851-3p, hsa-miR-8085, hsa-miR-8485, hsa-miR-873-3p, hsa-miR-9-3p, hsa-miR-93-5p, hsa-miR-95-5p

microRNA set: regulation of intracellular signal transduction (GO:1902531)
